genetic disease
Homo sapiens, Alliance of Genome Resources disease annotations

A disease that has material basis in genetic variations in the human genome.

Identifier: DOID:630
Synonyms: genetic diseases; Genetic Disorder; genetic disorders; Hereditary Disease; Hereditary Diseases; HEREDITARY DISORDER
Parent terms: is a Congenital, Hereditary, and Neonatal Diseases and Abnormalities
Child terms with annotated genes: desquamative interstitial pneumonia (1); monogenic disease (4254); hereditary lymphedema (13); progressive familial intrahepatic cholestasis (16); chromosomal disease (324); adrenocorticotropic hormone deficiency (1); familial hypertrophic cardiomyopathy (43); polygenic disease (81); Cenani-Lenz syndactyly syndrome (1); advanced sleep phase syndrome 3 (1); age related macular degeneration 8 (1); frontotemporal dementia and/or amyotrophic lateral sclerosis 3 (1); frontotemporal dementia and/or amyotrophic lateral sclerosis 4 (1); atrial heart septal defect 3 (1); atrial heart septal defect 4 (1); cataract 27 (1); brachydactyly type B1 (1); brachydactyly type E1 (1); brachydactyly type B2 (1); brachydactyly type E2 (1); brachydactyly type A1C (1); brachydactyly type A1D (1); thalassemia (39); primary hypertrophic osteoarthropathy (2); Marfan syndrome (26); Kallmann syndrome (7); inherited metabolic disorder (2292); Nervous System Heredodegenerative Disorders (898); Hereditary Eye Diseases (408); Familial Hemophagocytic Lymphohistiocytoses (4); Laminopathies (20); Hereditary Neoplastic Syndromes (172); Genetic Skin Diseases (527); Dwarfism (147); Congenital Pain Insensitivity (6)
Further genes annotated only to more specific terms: 5610
Evidence codes: IAGP association of genotype and phenotype

Associated genes (1):
- COG7 (component of oligomeric golgi complex 7): implicated, IAGP PMID:15107842
